Disease: ischemic stroke
Species: Caenorhabditis elegans
Database: Alliance of Genome Resources disease annotations
Description: A stroke that is characterized by a blood clot in a blood vessel blocking blood flow to the brain.
Identifier: DOID:0051062
Parent terms: is a stroke
Evidence codes: IEA electronic annotation

Associated genes (2):
- let-92 (Serine/threonine-protein phosphatase 2A catalytic subunit): marker via orthology, IEA based on Ppp2ca (Rno)
- nmr-1 (LITAF domain-containing protein): implicated via orthology, IEA based on Grin1 (Rno)
